# COR-L303

Organism: Homo sapiens
Source: Harmonizome dataset COSMIC Cell Line Gene Mutation Profiles
Set type: cell line
Association: gene-cell line associations by mutation of gene in cell line
Measurement: gene mutation by data aggregation

cell line derived from -666 (Catalogue of Somatic Mutations In Cancer)

Genes (374):
ANKRD36, ARFGEF2, ANKIB1, VPS37A, ADAMTSL2, TARBP1, ADAM30, ZNF181, TTN, PKLR, PDE4DIP, OBSCN, NEURL4, PARP12, COL22A1, ARHGEF19, CEACAM16, FAM133A, OR5L1, CAPS2, NETO2, GPR37L1, EIF4G2, TRIM6, ADAMTS2,
PRRC2C, RAC2, CYP4F22, TMPRSS7, DIS3L, DEFB115, SESTD1, EIPR1, RNF11, AMOTL1, PRR21, THSD7B, LRRC7, VASP, COL21A1, RBAK, KMT2D, PTX3, TYW1, DLGAP5, RAD54B, NADSYN1, EPHA10, UBL4A, GTF2B,
VRTN, TTR, NLRP11, TIMD4, GGCX, MFRP, IFT52, SLC50A1, ADGRG3, GLP1R, HSD17B6, WDR70, MUC12, DOCK11, TTC6, SCN4A, PSD4, TRIM6-TRIM34, THRAP3, SCFD1, CDH9, ZNF398, DPP6, KRT71, TMBIM4,
PCDHB14, SH2D5, KIF17, MEIS2, ENTREP2, MYF6, GABRB3, FRY, SLC25A14, OSR2, ANAPC7, TENM1, DNAH17, TSG101, VSTM1, SCN8A, SHE, EXPH5, PTGFR, MMP20, CRB1, COL17A1, MAEL, FAM117B, MAGEC2,
ZFHX4, DLL3, PDE1B, FOXD4L1, CSN1S1, PCDHA2, KCNC2, GLI3, ADGB, MN1, ABCB1, CHD7, FRMD3, CYP4A22, SH3TC2, TBC1D9, ZNF740, MDGA1, LANCL3, TBX5, SP140, DAAM2, PRG2, CSMD3, SHROOM2,
GBP1, ZNF92, SZT2, HGD, ZNF585B, ACAT2, PLA2G4E, IGSF10, NTNG2, RPGRIP1L, CNTRL, ZNF74, TAB3, NFX1, CCDC70, FREM1, ESAM, OR8B8, ZDBF2, CPAP, ADGRV1, UTP3, FILIP1L, ZFP36L2, CENPF,
GBP3, GSTA1, OR5T2, PAH, TAAR5, LRP1B, CTPS2, MED12, FBXO34, TMEM171, ESR1, PSTPIP1, IPO9, DYNC1H1, PILRB, PKN3, FAM221B, PLXND1, MINDY4, ATP23, CDH7, EXTL3, LRP5, SACK1H, WDR72,
TP53, CASP8AP2, ITPKB, MRGPRX1, GSTM5, DDHD1, PLXNA3, MYEF2, WDR83, NOL6, OCIAD1, TNPO1, TBX4, STK38L, MNMIP1, CNGA3, AP5Z1, COL27A1, ADD1, GRIN2B, FSCB, MYOM1, HERC2, ANKRD11, AMER3,
YBX1, TMC5, PROKR2, ZMYND12, GRAMD1A, DOCK7, OR5AR1, USH2A, CAMK1G, OR10G4, CYP11B1, FLG, TNS1, ATAD3B, SLC25A31, ACSM2B, N4BP3, C5, MROH7, PCDHB2, ZSWIM8, CLVS1, ZMPSTE24, ZMAT3, NNMT,
PKHD1L1, PVR, KIR2DL4, CNBD1, UNC13C, USP6, OPA3, SLC38A6, CFHR3, SLC41A1, ATP11A, ADAM2, DNAH3, TMEM43, CYP26B1, MMEL1, BTBD10, SURF6, RREB1, PGAM4, PKD1L2, NEXN, ABCG8, ZNF175, ANKRD44,
TRIM68, DCD, H4C3, SSX2IP, EPCAM, SLC35G5, TERF1, UTP14A, EEF1A1, PHF2, SLC35E2B, CCL22, UMODL1, WFDC1, WEE2, MTUS2, USP48, GRIN2A, MYO7A, TTLL2, SOX9, SLX4, RAB11FIP3, ANAPC1, NBEAL2,
TIMMDC1, PI4KB, SOAT2, SYT6, ZNF721, TTLL12, LYZL1, SHROOM4, TNRC6C, FASTKD1, CXXC4, TMC4, NOD2, TBC1D4, SIGLEC5, TUBA3D, FBF1, RIMBP2, TRPC7, GREB1, RB1, ZFP82, UGT1A4, SH2D4B, GFRA1,
GLB1L3, KIF7, MASP2, KCNIP3, LCLAT1, LIMCH1, RND3, SLC17A8, PLEKHN1, FOXK1, ABCC12, CDON, TCIRG1, ABHD10, SLC12A2, TCP11L1, OGT, DPP3, MAGI2, ZNF521, IL2RG, TRIM29, SLC37A1, HFM1, PREX2,
TF, MORC2, RHPN2, NES, ATP13A1, LRRK2, OSBPL6, TTC17, UTRN, UBA1, XPO7, SRRM4, WDR45B, SVIL, ZNF468, ZNF616, NDST4, SEPTIN14, TRIM48, WNT7B, NAV1, FSTL4, IGF2BP2, GRM8, UBR5,
TMEM131L, TRMT6, OR4C15, GLS, GRIK3, LRRC53, IFI16, OR4A13P, HARS2, PRPF40B, CADPS2, NIT1, BPIFC, OPN1SW, METTL14, SYNE1, ZNF107, KRT3, ZNF736, UCHL5, PLA2G4A, RYR3, MROH2B, SIX3
